Transcription factor: NKX6-2 (NK6 homeobox 2)
Species: Homo sapiens
Database: ChEA3 tissue library, lymphatic
Content: genes co-expressed with the factor in samples of this tissue

Co-expressed genes (300):
AC023908.1, PTCHD3P1, CCDC196, PPP1R2P1, RP11-55J15.2, XXBAC-BPG32J3.20, RP11-23J9.6, RP11-50E11.2, XX-FW81066F1.2, PFN1P3, GPR79P, AC004381.8, C16orf82, STRIP1, RP11-69H7.2, RP11-403I13.9, RPS21P4, RP11-403I13.4, RP11-104G3.2, PKD1L3, RP11-23J9.7, OR5BK1P, CST13P, AC000095.12, SCAMP1,
ALX3, RNY4P13, INHCAP, SYNJ2BP-COX16, GLUD1P3, AC016582.2, RP11-756A22.7, PFN1P6, RP11-382B18.5, AC010547.9, LINC00674, RP11-1223D19.1, RBBP4P2, CXorf51B, RP11-407P15.1, TUBA3C, RP11-505K9.4, MRPL35P3, RP11-402G3.3, GLUD1P2, ABHD16A, PDZK1P1, RPL23AP87, SEPTIN14P19, RP11-458D21.5,
RP13-33H18.1, RPL23AP34, RP11-262H14.11, CTD-2666L21.1, CATSPERZ, AF011889.5, CSPG4P5, E2F4, RP11-84A14.6, ADRB3, PPP1R2, GS1-114I9.3, RP11-108M9.5, RP11-763B22.3, ULK4P2, NUPR2, PDPK2P, DEFB109D, RP11-574E24.3, LRRC7, ANKRD20A5P, ZNF705A, SEC22B, CCDC150P1, SULT1A2,
SMURF2P1, RP5-937E21.8, HAPSTR1, HCG27, OR2C3, ADAM7, CCDC200, AC007272.3, CR848007.2, ST3GAL1P1, RP11-690I21.3, CYP4F25P, PPP1R2B, CCDC192, TRGV1, CD99P1, ADAM20P1, BMS1P4, H2BC1, TPTE, RP11-236F9.2, RP13-210D15.9, LRRC37BP1, TSTD3P, PSPC1P1,
CYP4F29P, AC009120.3, CCDC180, SLC30A5, GCSHP3, H3P4, HSFY2, SULT1A3, AC025263.3, PRSS51, RP11-43F13.1, ESRRAP2, SERGEF, ZBTB45P1, TRPC5OS, PRM2, GS1-259H13.13, AC096579.13, TAS2R1, RP11-343C2.7, TSSK1B, RP11-111F5.5, ANKRD18CP, C6orf47, BP-2171C21.2,
OR2A1, RP11-295P9.13, AC005779.2, KCNJ13, RP11-266K4.1, UBXN8, PLA2G15, VPS11, RP11-141C7.2, RP3-511B24.5, RP11-402G3.5, AC093642.5, RP11-453E17.3, TBC1D14, SUGT1, SUGT1P1, INSL6, ZFP90, CSPG4P11, PDPK1, SRP54-AS1, RP11-249L12.1, RP11-369J21.13, YTHDF3, GNRHR,
REP15, MGAT2, RP13-512J5.1, TMEM102, ZNF518A, RP11-74M13.5, TP53TG3D, RP11-495P10.10, RP11-795F19.5, SMIM10L2B, MATN1, ZNRF2P2, AC007875.2, PAIP2, RP3-461F17.3, GRIP2, SMIM2, NPPA, POLDIP2, CT83, PDPR, RP11-322N21.2, TMEM191B, BMS1P21, BMS1P7,
ERVMER34-1, ATE1OSP, CMTM2, HCG22, RP1-37E16.12, PFN1P4, DCP1A, RP11-145E5.5, AP005242.1, ALG1L2, RP11-244E17.1, POLR1HASP, AC010980.2, RPL23AP53, PINK1, BMS1P3, TMEM191A, OR7E47P, RP11-123K3.4, SUGT1P3, RFX4, RP11-27I1.4, GPR162, RP11-474N8.9, RP11-113D6.10,
FTCDNL1, ARMH4, ZC3H10, ZNF705EP, MICE, RP11-553K23.2, RP11-343C2.9, GJA9, RNASE11, RPL23AP1, RP11-403P17.5, INCA1, DEFB109A, AC213203.1, ZCCHC18, SDHAP1, SLX1B, RP11-128B16.5, RP11-697N18.3, CCDC197, RAB28P5, TUBA3E, RP1-172H20.4, NR2E3, RP11-392E22.5,
CSPG4P10, SPNS1, AC092651.1, LA16C-306E5.2, GS1-600G8.4, WASHC2EP, NUDT3, FER1L5, CTD-2547E10.6, TMC3, AC144568.4, RP11-504P24.3, FAM187A, BRD3OS, LINC03124, RP11-6B6.3, NOL12, NBPF1, CASP8AP2, RP11-755J8.1, HCAR2, RP4-614O4.11, RP1-172N19.1, RP11-6L6.2, RP11-381O7.3,
CH17-270A2.2, DCAF8L2, VMA12, CTD-2313N18.7, DEFB109B, PDXDC1, OVCA2, SLC68A1, RP11-250H24.2, XXBAC-BPG181B23.6, C1QTNF9B, RPSAP65, RP11-834C11.7, TAOK1, RP11-303G3.6, BRI3BP, RP11-211N8.3, RP11-894J14.5, CH17-478G19.2, RP3-465N24.5, MDP1, BEND3P3, TMEM191C, BMS1, MRPS31P5,
GFOD3P, PGBD4P3, FUT4, MISFA, PARGP1, FAM236A, EMG1, RP11-353N4.5, NBPF5P, TMEM202, RP1-302G2.5, AC008694.3, TPTE2P2, GOLGA8M, BTNL10P, KCTD11, RP4-758J24.4, TZMP1, RP11-73B2.6, ZBED1, CTB-161M19.2, ENPP7P1, THTPA, CC2D2B, R3HDM2
